Organism: Mus musculus
Source: Gene Ontology annotations
Aspect: biological process
Evidence codes: IEA electronic annotation; ISO sequence orthology; ISS sequence or structural similarity

Genes annotated directly (1):
- Nudt18 (nudix hydrolase 18): involved in, ISS; IEA; ISO

GO term: dADP catabolic process
The chemical reactions and pathways resulting in the breakdown of dADP, deoxyadenosine diphosphate (2'-deoxyadenosine 5'-diphosphate).
Identifier: GO:0046057
Synonyms: dADP breakdown; dADP catabolism; dADP degradation
Parent terms: is a purine deoxyribonucleotide catabolic process; is a purine deoxyribonucleoside diphosphate catabolic process; is a deoxyribonucleoside diphosphate catabolic process; is a dADP metabolic process
